# Akinesia

Organism: Homo sapiens
Source: DisGeNET, all sources
Class: Disease or Syndrome

Score 0.1 to 0.3 (27):
- CHRNA1 (cholinergic receptor nicotinic alpha 1 subunit)
- CHRND (cholinergic receptor nicotinic delta subunit)
- CHRNG (cholinergic receptor nicotinic gamma subunit)
- CNTN1 (contactin 1)
- EIF4G1 (eukaryotic translation initiation factor 4 gamma 1)
- ERBB3 (erb-b2 receptor tyrosine kinase 3)
- FGF14 (fibroblast growth factor 14)
- GBA1 (glucosylceramidase beta 1)
- MAPT (microtubule associated protein tau)
- MUSK (muscle associated receptor tyrosine kinase)
- MYOD1 (myogenic differentiation 1)
- NUP88 (nucleoporin 88)
- PODXL (podocalyxin like)
- RAPSN (receptor associated protein of the synapse)
- SNCA (synuclein alpha)
- SYNJ1 (synaptojanin 1)
- DNAJC6 (DnaJ heat shock protein family (Hsp40) member C6)
- DNAJC13 (DnaJ heat shock protein family (Hsp40) member C13)
- ATP13A2 (ATPase cation transporting 13A2)
- GIGYF2 (GRB10 interacting GYF protein 2)
- VPS13C (vacuolar protein sorting 13 homolog C)
- FLVCR2 (FLVCR choline and putative heme transporter 2)
- VPS35 (VPS35 retromer complex component)
- PANK2 (pantothenate kinase 2)
- LRRK2 (leucine rich repeat kinase 2)
- DOK7 (docking protein 7)
- TMEM240 (transmembrane protein 240)

Score below 0.1, mostly text-mined (16):
DNM2, EEF1A2, GBE1, GFAP, PRKN, PITX3, POLG, RYR1, SLC6A3, TH, TPO, ZC4H2, PDSS2, TRPV4, PINK1, SPG11

UMLS: C0085623
